Gene class: Elevated expression in Erythrocytes (cell type)
Species: Homo sapiens
Database: Human Protein Atlas

Genes (93):
- ADIPOR1 (adiponectin receptor 1): (cell type enhanced, 383.8 nCPM)
- AHSP (alpha hemoglobin stabilizing protein): (group enriched, 2026.5 nCPM)
- ALAS2 (5'-aminolevulinate synthase 2): (cell type enriched, 1762.3 nCPM)
- ANK1 (ankyrin 1): (cell type enhanced, 183.4 nCPM)
- ANKLE1 (ankyrin repeat and LEM domain containing 1): (cell type enhanced, 13.7 nCPM)
- ARHGAP19 (Rho GTPase activating protein 19): (cell type enhanced, 3.0 nCPM)
- BLVRB (biliverdin reductase B): (cell type enhanced, 921.8 nCPM)
- BNIP3L (BCL2 interacting protein 3 like): (cell type enhanced, 671.1 nCPM)
- BPGM (bisphosphoglycerate mutase): (group enriched, 313.0 nCPM)
- C9orf78 (chromosome 9 open reading frame 78): (cell type enhanced, 275.1 nCPM)
- CA1 (carbonic anhydrase 1): (group enriched, 3490.6 nCPM)
- CA2 (carbonic anhydrase 2): (cell type enhanced, 498.3 nCPM)
- CDC34 (cell division cycle 34, ubiquitin conjugating enzyme): (cell type enhanced, 109.2 nCPM)
- CR1L (complement C3b/C4b receptor 1 like): (cell type enhanced, 33.8 nCPM)
- DCAF12 (DDB1 and CUL4 associated factor 12): (cell type enhanced, 402.3 nCPM)
- DMTN (dematin actin binding protein): (group enriched, 244.2 nCPM)
- EIF1AY (eukaryotic translation initiation factor 1A Y-linked): (cell type enhanced, 126.5 nCPM)
- ENSG00000284931: (group enriched, 97.0 nCPM)
- EPB42 (erythrocyte membrane protein band 4.2): (group enriched, 82.1 nCPM)
- FBXO7 (F-box protein 7): (cell type enhanced, 347.7 nCPM)
- FECH (ferrochelatase): (group enriched, 235.3 nCPM)
- FLCN (folliculin): (cell type enhanced, 3.2 nCPM)
- GATA1 (GATA binding protein 1): (cell type enhanced, 34.7 nCPM)
- GLRX5 (glutaredoxin 5): (cell type enhanced, 779.1 nCPM)
- GYPA (glycophorin A (MNS blood group)): (group enriched, 111.1 nCPM)
- GYPB (glycophorin B (MNS blood group)): (group enriched, 177.0 nCPM)
- GYPC (glycophorin C (Gerbich blood group)): (cell type enhanced, 882.7 nCPM)
- GYPE (glycophorin E (MNS blood group)): (cell type enhanced, 19.6 nCPM)
- H2AC11 (H2A clustered histone 11): (cell type enhanced, 56.8 nCPM)
- H2AC12 (H2A clustered histone 12): (cell type enhanced, 22.7 nCPM)
- H2AC13 (H2A clustered histone 13): (cell type enhanced, 17.7 nCPM)
- H2AC14 (H2A clustered histone 14): (cell type enhanced, 118.6 nCPM)
- H2AC15 (H2A clustered histone 15): (cell type enhanced, 11.8 nCPM)
- H2AC16 (H2A clustered histone 16): (cell type enhanced, 78.8 nCPM)
- H2AC4 (H2A clustered histone 4): (cell type enhanced, 7.6 nCPM)
- H2BC10 (H2B clustered histone 10): (cell type enhanced, 6.1 nCPM)
- H2BC14 (H2B clustered histone 14): (cell type enhanced, 8.9 nCPM)
- H2BC3 (H2B clustered histone 3): (cell type enhanced, 10.5 nCPM)
- H2BC7 (H2B clustered histone 7): (cell type enhanced, 24.0 nCPM)
- H2BC9 (H2B clustered histone 9): (cell type enhanced, 17.8 nCPM)
- H3C2 (H3 clustered histone 2): (cell type enhanced, 72.6 nCPM)
- H3C3 (H3 clustered histone 3): (cell type enhanced, 15.2 nCPM)
- H4C2 (H4 clustered histone 2): (cell type enhanced, 5.9 nCPM)
- H4C4 (H4 clustered histone 4): (cell type enhanced, 17.8 nCPM)
- H4C5 (H4 clustered histone 5): (cell type enhanced, 31.4 nCPM)
- H4C6 (H4 clustered histone 6): (cell type enhanced, 7.4 nCPM)
- H4C9 (H4 clustered histone 9): (cell type enhanced, 8.9 nCPM)
- HBA1 (hemoglobin subunit alpha 1): (cell type enriched, 129436.6 nCPM)
- HBA2 (hemoglobin subunit alpha 2): (cell type enriched, 180862.5 nCPM)
- HBB (hemoglobin subunit beta): (cell type enriched, 521402.5 nCPM)
- HBD (hemoglobin subunit delta): (group enriched, 2628.8 nCPM)
- HBM (hemoglobin subunit mu): (group enriched, 1661.6 nCPM)
- HBQ1 (hemoglobin subunit theta 1): (cell type enhanced, 221.7 nCPM)
- HEMGN (hemogen): (cell type enhanced, 326.5 nCPM)
- HMBS (hydroxymethylbilane synthase): (cell type enhanced, 181.6 nCPM)
- IFIT1B (interferon induced protein with tetratricopeptide repeats 1B): (cell type enriched, 134.5 nCPM)
- KLF1 (KLF transcription factor 1): (group enriched, 124.8 nCPM)
- LEFTY2 (left-right determination factor 2): (cell type enhanced, 1.5 nCPM)
- LYL1 (LYL1 basic helix-loop-helix family member): (cell type enhanced, 160.6 nCPM)
- MAP2K3 (mitogen-activated protein kinase kinase 3): (cell type enhanced, 384.9 nCPM)
- MIMS2 (mitochondrial inner membrane structural 2): (cell type enhanced, 276.4 nCPM)
- MKRN1 (makorin ring finger protein 1): (cell type enhanced, 411.5 nCPM)
- MPP1 (MAGUK p55 scaffold protein 1): (cell type enhanced, 305.6 nCPM)
- MXI1 (MAX interactor 1, dimerization protein): (cell type enhanced, 303.8 nCPM)
- MYL4 (myosin light chain 4): (group enriched, 111.9 nCPM)
- NATD1 (N-acetyltransferase domain containing 1): (cell type enhanced, 50.5 nCPM)
- NFE2 (nuclear factor, erythroid 2): (cell type enhanced, 97.5 nCPM)
- PRDX2 (peroxiredoxin 2): (cell type enhanced, 361.3 nCPM)
- R3HDM4 (R3H domain containing 4): (cell type enhanced, 216.4 nCPM)
- RBM38 (RNA binding motif protein 38): (cell type enhanced, 426.9 nCPM)
- RFESD (Rieske Fe-S domain containing): (cell type enhanced, 35.0 nCPM)
- RHCE (Rh blood group CcEe antigens): (group enriched, 58.7 nCPM)
- RUNDC3A (RUN domain containing 3A): (cell type enhanced, 49.1 nCPM)
- SLC25A37 (solute carrier family 25 member 37): (cell type enhanced, 2304.3 nCPM)
- SLC25A39 (solute carrier family 25 member 39): (cell type enhanced, 665.6 nCPM)
- SLC38A5 (solute carrier family 38 member 5): (cell type enhanced, 38.7 nCPM)
- SLC4A1 (solute carrier family 4 member 1 (Diego blood group)): (group enriched, 670.0 nCPM)
- SLC5A4 (solute carrier family 5 member 4): (cell type enhanced, 6.1 nCPM)
- SMIM1 (small integral membrane protein 1 (Vel blood group)): (cell type enhanced, 135.9 nCPM)
- SNCA (synuclein alpha): (cell type enhanced, 920.7 nCPM)
- SPN (sialophorin): (cell type enhanced, 1.5 nCPM)
- TAL1 (TAL bHLH transcription factor 1, erythroid differentiation factor): (cell type enhanced, 54.2 nCPM)
- TENT5C (terminal nucleotidyltransferase 5C): (cell type enhanced, 315.6 nCPM)
- TMCC2 (transmembrane and coiled-coil domain family 2): (cell type enhanced, 283.7 nCPM)
- TMEM86B (transmembrane protein 86B): (cell type enhanced, 22.0 nCPM)
- TRIM10 (tripartite motif containing 10): (cell type enhanced, 3.1 nCPM)
- TRIM58 (tripartite motif containing 58): (group enriched, 477.6 nCPM)
- TSPO2 (translocator protein 2): (group enriched, 61.5 nCPM)
- UBB (ubiquitin B): (cell type enhanced, 3169.8 nCPM)
- UROD (uroporphyrinogen decarboxylase): (cell type enhanced, 140.1 nCPM)
- YOD1 (YOD1 deubiquitinase): (cell type enhanced, 165.3 nCPM)
- YPEL4 (yippee like 4): (cell type enhanced, 36.9 nCPM)
- ZNF619 (zinc finger protein 619): (cell type enhanced, 1.5 nCPM)
